PMC4347561-12864 2015 1231 MOESM1 ESM.xlsx-List Of Genes Up Regulated In c-List Of Genes Up Regulated In Control Cells Compared To DMIOA Treated Cells
Homo sapiens, Enrichr library Rummagene signatures

Study: PMC4347561
Set type: gene sets mined from supplementary tables of open-access papers
Resource: https://rummagene.com/

Labelled up (661):
ABCB10, ABCG2, ABRAXAS1, ACBD5, ACSBG1, ACTA1, ACTG2, ACTL6A, ACTR3, ADAM28, ADAM33, ADAMTS13, ADAMTS6, ADAMTSL1, ADAMTSL3, ADCY2, ADHFE1, ADPGK, ADRA1B, ADSS1, ADSS2, AFAP1, AK3, AKAP1, AKTIP,
ALAS1, ALCAM, ALOX5, AMOTL2, ANGPT2, ANK2, ANKH, ANKRD1, ANKRD44, ANKS1B, ANXA6, APBB1IP, APBB2, ARHGAP15, ARHGAP24, ARHGDIG, ARHGEF28, ARL4A, ARL6, ARL9, ARNT2, ARPC1A, ARPC1B, ARVCF, ASB2,
ASPH, ASPN, ASRGL1, ASS1, ASXL3, ATP10A, ATP2B1, ATP2B2, ATP6V1B2, AVEN, B3GNT2, B4GALT6, BBOX1, BDNF, BHLHE40, BMP6, BOK, BPI, BST1, C1QTNF12, C1QTNF4, C2CD2, C8orf44-SGK3, CACNA1C, CALD1,
CALML4, CAMK1G, CAPN9, CASP3, CCDC14, CCK, CCN2, CCN4, CD38, CD44, CD9, CDC42SE2, CDC73, CDH11, CDH13, CDH2, CDH5, CDKN2A, CDKN2B, CDO1, CENPF, CEP104, CES1, CES1P1, CFAP36,
CFL2, CHKA, CHMP4C, CHN1, CHN2, CHORDC1, CHPT1, CILP, CKAP5, CLDN5, CLEC3B, CLIC4, CLMN, CLVS2, CLXN, CMKLR2, CMTM4, CNN1, CNN2, CNTN4, COBLL1, COL11A1, COL27A1, COL8A1, COL8A2,
COMTD1, COQ10B, CREB3L2, CRIP2, CRYL1, CSGALNACT1, CSRP1, CSRP2, CTH, CTHRC1, CTTNBP2NL, CYB5R3, CYP24A1, CYRIA, DAP, DAPK1, DBNDD2, DCK, DCLK1, DCLRE1A, DDX59, DERA, DGKB, DHFR, DHFR2,
DIO2, DKK3, DMD, DNAAF11, DNAJA4, DNAJB6, DNER, DOCK10, DOK2, DOK7, DRAM1, DRC8, DSTN, DTNA, DUSP5, DUSP6, DYNLL2, E2F7, ECHDC3, EDIL3, EFEMP1, EFNB2, EGR1, EIF2AK4, EIF5A2,
EIF5B, ELMO1, EMG1, EMP1, ENKUR, ENPP3, ENTREP2, EPB41, EPB41L2, EPHA2, EPHB6, EPHX1, EPHX4, EPM2A, ETV1, EXOSC8, EZR, F3, FAAH, FABP7, FAH, FAM107B, FAM20A, FAP, FAT1,
FBLN5, FBN2, FBXO32, FBXO6, FERMT2, FEZ1, FGD3, FGF18, FGF9, FGL1, FHL1, FHOD3, FIBIN, FILIP1, FKBP6, FNDC5, FOLH1, FOLH1B, FOXC2, FOXO1, FRMD3, FRY, FRZB, FSBP, FST,
FXYD6, FXYD6P3, FZD3, GAD2, GADD45B, GALM, GALNT16, GALNT7, GASK1B, GCG, GJC1, GK5, GLDC, GLIPR2, GLIS3, GLT1D1, GLT8D2, GLYR1, GNAZ, GNG2, GNPTAB, GPR176, GPR34, GPT2, GRAMD1C,
GRHPR, GRIA2, GRK5, GSDME, GSN, HACD2, HAGH, HDAC11, HDAC9, HDGFL3, HECW1, HES1, HIGD1A, HOMER1, HOPX, HPRT1, HS1BP3, HSBP1L1, HSD17B11, HSF2, HSPA2, HSPB1, HSPD1, HTR2B, IFT22,
IFT43, IGF1, IGFBP7, IKBIP, IL16, IL18, IL6, INHBA, IQGAP1, IRAG1, IRAG2, IRX2, ITFG1, ITGA11, ITGA4, ITGA6, ITGAV, ITGB3, ITGB5, ITPR1, ITPRID2, JAKMIP2, JAM2, JCAD, JMJD7,
JMY, JPH1, JUP, KALRN, KCNK1, KCNK2, KCNMA1, KCNMB1, KCNMB2, KCTD10, KCTD7, KDM4C, KHDRBS2, KIAA0040, KIAA0408, KIAA1328, KIF5C, KIF9, KIFC3, KLF2, KLF6, KLHL7, LAMA3, LDB2, LGALS3,
LIMK2, LINGO1, LIPA, LMCD1, LMNA, LMO7, LONRF1, LPAR6, LRBA, LRRC20, LRRC8C, LRRC8D, LRSAM1, LSAMP, LTBP1, LY96, LYN, LYVE1, MACF1, MAFF, MAFK, MAGI1, MAGI2, MAP1A, MAP2,
MAP3K20, MAPK13, MAPRE2, MAT1A, MATCAP2, MBTPS2, MCOLN2, MCUB, MDK, MEOX2, MERTK, METTL21A, MFAP5, MFSD2A, MFSD6, MGAT4A, MGAT4B, MICOS10-NBL1, MID1, MITF, MKX, MMP16, MND1, MPP7, MSN,
MSRB3, MTAP, MTSS1, MTX3, MUSTN1, MXRA7, MYBL1, MYCN, MYH15, MYH9, MYL9, MYLK, MYO1E, MYO1H, MYO6, MYO9B, MYOCD, MYOM2, N4BP2L1, NACAD, NALCN, NAPEPLD, NAV3, NBL1, NCF1,
NCF1B, NCF1C, NCF2, NCF4, NCKAP5, NCS1, NDE1, NEDD9, NEK7, NES, NEXN, NIBAN2, NINJ2, NOP14, NOTUM, NPAS3, NSG1, NSUN5, NSUN5P2, NTF3, NTN4, NUDT14, NUP37, OC90, OLFM3,
OSBPL3, OTULINL, OXCT1, PAK1, PALLD, PALM2AKAP2, PALS1, PARD3B, PARP4, PARP8, PAWR, PBX3, PCBD1, PCDH9, PCSK5, PCSK6, PDGFD, PDLIM1, PDLIM5, PDLIM7, PDP1, PDZRN3, PHKA2, PHLDA2, PHLDB1,
PHYKPL, PI16, PIEZO2, PIGQ, PIK3C2A, PIK3CD, PIK3R3, PIM1, PIM3, PINLYP, PISD, PKIA, PKN3, PKP2, PLA2G12A, PLAAT1, PLEKHA3, PLEKHB2, PLEKHO1, PLEKHO2, PLPP5, PLXNA2, PM20D1, PMEPA1, PMP22,
PODN, POLR3A, POSTN, PPAT, PPFIA2, PPM1K, PPP1R3B, PPP1R9B, PPP2R3B, PRKG1, PRKX, PRKY, PRR5L, PTCHD3, PTER, PTP4A3, PTPN3, PTPRC, PTPRQ, PXDN, PYCR2, QDPR, RAB8A, RABGAP1L, RAI14,
RALGPS2, RAMP3, RAPGEF5, RASGRF2, RASL11B, RASSF3, RBM38, RBPMS, RERGL, REXO1, RFK, RFTN2, RGS1, RGS14, RGS3, RGS7BP, RHOC, RIN3, RNASET2, RNF2, RORA, RPS14, RUNDC3B, RUSC2, RYR2,
S100A4, SACK1D, SACS, SCHIP1, SCIN, SCX, SDAD1, SDC1, SDR16C5, SEC14L1, SEMA3A, SEMA3D, SERHL, SERHL2, SERPINI1, SETD7, SFRP4, SGCG, SGK3, SH3RF3, SHROOM1, SIPA1L1, SIPA1L2, SKIL, SLC10A4,
SLC12A2, SLC17A9, SLC25A15, SLC30A5, SLC35E3, SLC44A3, SLC5A1, SLC6A15, SLC9A9, SLC9B2, SLIT2, SMARCAL1, SMOC1, SMPDL3A, SMURF2, SMYD2, SNAP91, SNAPC5, SNCAIP, SNRNP48, SNX5, SOCS4, SORBS1, SORBS2, SOX8,
SPATA1, SPATS2, SPECC1, SPI1, SPON2, SPTBN5, SREK1IP1, SRPK2, SRPX, ST3GAL5, ST7, ST8SIA4, STEAP1, STEAP1B, STK39, STX17, STX7, STXBP6, SYNC, SYNJ2, SYNM, TACC1, TAF4B, TAGLN, TCEANC,
TCP11L1, TCTN1, TDRD1, TEC, TENM2, TENM4, TGFB3, TGM2, THYN1, TLR3, TMEFF2, TMEM116, TMEM200A, TMEM43, TMEM47, TMEM63A, TNFRSF11B, TNFRSF8, TNFSF15, TNIK, TNS3, TOM1, TOM1L1, TOX3, TPM1,
TPM2, TPM3, TPPP, TPST2, TRABD2B, TRAK1, TRIB2, TRIM24, TRPC1, TRPC4, TRPC6, TSPAN2, TTC7B, TTLL1, TTR, TUBA1C, TUBB2B, TUFT1, UACA, UCHL1, UNC50, UNC5B, UNC5C, VEGFC, VNN1,
VOPP1, VSTM4, WDR1, WWC2, XPNPEP1, YWHAH, ZAR1, ZBTB38, ZDHHC2, ZNF622, ZNHIT6
